Organism: Drosophila melanogaster
Source: Gene Ontology annotations
Aspect: biological process
Evidence codes: IBA biological aspect of ancestor

Genes annotated directly: involved in, IBA (5):
- CG7882 (uncharacterized protein)
- Glut1 (Glucose transporter 1)
- sut1 (sugar transporter 1)
- sut2 (sugar transporter 2)
- sut3 (sugar transporter 3)

Further genes annotated to more specific terms (16):
Srg2, Tret1-1, CG32053, CG14605, CG32054, CG6901, nebu, CG17930, CG6293, CG17929, CG31100, pippin, Ugalt, Glut3, Smvt, MFS3

GO term: monosaccharide transmembrane transport
The process in which a monosaccharide is transported across a lipid bilayer, from one side of a membrane to the other. Monosaccharides are the simplest carbohydrates; they are polyhydric alcohols containing either an aldehyde or a keto group and between three to ten or more carbon atoms. They form the constitutional repeating units of oligo- and polysaccharides.
Identifier: GO:0015749
Parent terms: is a carbohydrate transmembrane transport
Child terms with annotated genes: hexose transmembrane transport (20); L-ascorbic acid transmembrane transport (1)
